ZFP62 (ZFP62 zinc finger protein)
Homo sapiens, ChEA3, Enrichr query co-occurrence library

Content: the 300 genes that most often appear with the factor in gene lists submitted for enrichment analysis

Co-occurring genes (299):
BHLHE40, NCOA3, EGR1, HOOK1, PXDN, COLEC11, EPRS1, LRIG1, HOOK2, PDPK1, ZNF292, HNRNPU, FEM1C, POLR1G, CHD6, DUSP6, PHIP, AURKB, CTDSP2, ARRDC3, TXNIP, ARHGAP5, ZNF638, SLC38A2, FOS,
LUC7L3, DDR2, KLF6, CELSR1, BCLAF1, NIPBL, DDIT4, PIGU, INSL6, SMC4, JUN, RB1CC1, DMTF1, ATRX, OGT, ERBIN, NR1D2, PIK3R1, PHF20L1, QSER1, TIA1, MGAM, TRAF3, VEGFA, DNPEP,
ZNF260, PITRM1, IVNS1ABP, JMJD1C, PCMTD1, THOC2, JUNB, CREB1, ITM2C, CDKN1A, TIPARP, PNISR, XPO1, KLF10, MATR3, ZZZ3, ZFP36, TOP2B, GNPDA1, DEK, RBM39, ARID4B, PBRM1, MBD1, LCOR,
SRSF1, SMC6, DUSP12, NR3C1, EFNA2, BAZ2B, MCM2, CCAR1, SOX4, POLR1B, TTC14, HOOK3, ZFP36L1, ROCK1, BTG2, MYC, PCF11, NFAT5, MBTD1, CHEK2, CPEB4, SLC25A36, SOCS2, GADD45B, SMG1,
PSAT1, PRP4K, SKIL, MCL1, CLK4, MBNL1, HNRNPH1, IRF1, NUFIP2, CASP8AP2, IER2, RASA1, FUBP1, BPTF, KLHL24, SMIM29, KMT5B, FOSL2, DLEC1, USP34, STAG2, SGK1, TTC3, ZMYM2, KIF5B,
MKI67, EIF1, KTN1, NRIP1, ANKRD12, DDX5, WSB1, ROCK2, PNN, TCF7L2, SMAD7, SGK3, SLC20A1, TGFBR1, MTF2, KDM7A, RANBP2, RRM2, RNPC3, ZRANB2, SAMD9L, APC, SYNE2, HNRNPA2B1, FGFR1,
SF3B1, NOP58, PRNP, HSPH1, NFKBIA, FAT1, CHD9, ZFP36L2, KLF9, PHF3, ID3, EEA1, CHD1, KMT2C, HSPA8, TFRC, SOS1, SLC39A10, TRPM7, SMARCAD1, CCND1, AHNAK, DST, ITGA6, HLTF,
PKN1, CSTB, RAD50, CNOT6, PCMTD2, WNK1, CCDC88A, EIF4A2, CD2AP, SLF2, BOD1L1, PCDHB16, ATM, FANCA, CEP170, BCL2L11, MACF1, MTUS1, HMGB2, HIF1A, HSP90AA1, PLK2, ADD3, DHX15, CCNG2,
GTPBP4, MAP3K1, MXI1, ATF3, TET2, PKM, DPYSL2, RBM25, GPBP1, ARHGAP12, MDM4, SLTM, TOP2A, RBM26, TNRC6B, ZBTB20, MRTFA, FNBP1L, DDX3X, TMPO, NABP1, SLC7A11, PUM2, ID2, SENP7,
RND3, NDRG1, TGIF1, NREP, RGS2, TOP1, TRIM33, CISD2, PRPF39, ZBTB41, VIM, CEBPB, SIRT1, RNF141, ETS1, ZBTB38, FNIP1, NSD1, PTEN, DHX9, CCNT2, CLTC, STRBP, SP3, SDC4,
CA2, CCN1, U2SURP, ZKSCAN1, NBEAL1, ID1, PRKCSH, ELOVL6, SFPQ, IRF2BP2, GOLGA4, BRWD1, BTAF1, CNN3, CHD2, TAOK1, IFRD1, G2E3, BBX, LPP, GATD3, ABLIM1, GLUL, ATP8A1, CHORDC1,
RAPGEF6, NIN, SRSF5, H1-2, OGA, AKAP9, HIVEP1, VPS13A, CREBRF, ARGLU1, MYO9A, ETAA1, MEF2C, ZNF148, CCN2, FN1, FLNB, BIRC6, PTBP3, INSIG1, ARID5B, HHAT, ZEB2, THBS1
